Factor: Tmpo (thymopoietin)
Species: Mus musculus
Database: ChIP-Atlas target genes
Method: ChIP-seq peaks within 1 kb of the transcription start site, averaged over public experiments; at most 1,000 genes are listed

Genes ranked by mean peak score (50):
- Asmt (acetylserotonin O-methyltransferase)
- Oasl1 (2'-5' oligoadenylate synthetase-like 1)
- Rdm1 (RAD52 motif 1)
- Poldip3 (polymerase (DNA-directed), delta interacting protein 3)
- Eapp (E2F-associated phosphoprotein)
- H3c15 (H3 clustered histone 15)
- H3c14 (H3 clustered histone 14)
- H2ac19 (H2A clustered histone 19)
- H2ac18 (H2A clustered histone 18)
- Alyref2 (Aly/REF export factor 2)
- Tex14 (testis expressed gene 14 intercellular bridge forming factor)
- Gm10408 (predicted gene 10408)
- Tti2 (TELO2 interacting protein 2)
- H2bc6 (H2B clustered histone 6)
- H1f4 (H1.4 linker histone, cluster member)
- Zfp354c (zinc finger protein 354C)
- H2bc18 (H2B clustered histone 18)
- H1f2 (H1.2 linker histone, cluster member)
- Gtf3c6 (general transcription factor IIIC, polypeptide 6, alpha)
- H2bc4 (H2B clustered histone 4)
- H2ac6 (H2A clustered histone 6)
- H3f3b (H3.3 histone B)
- Speer4f2 (spermatogenesis associated glutamate (E)-rich protein 4f2)
- Sspn (sarcospan)
- Actb (actin, beta)
- Ppp1r10 (protein phosphatase 1, regulatory subunit 10)
- H3c6 (H3 clustered histone 6)
- H4c3 (H4 clustered histone 3)
- H4c14 (H4 clustered histone 14)
- Nr4a1 (nuclear receptor subfamily 4, group A, member 1)
- H4c11 (H4 clustered histone 11)
- Speer4f1 (spermatogenesis associated glutamate (E)-rich protein 4F1)
- Atf4 (activating transcription factor 4)
- H1f3 (H1.3 linker histone, cluster member)
- Ier3 (immediate early response 3)
- H2bc21 (H2B clustered histone 21)
- H2ac21 (H2A clustered histone 21)
- H2ac20 (H2A clustered histone 20)
- H3c2 (H3 clustered histone 2)
- H2ac4 (H2A clustered histone 4)
- Znfx1 (zinc finger, NFX1-type containing 1)
- H2bc3 (H2B clustered histone 3)
- Ccl2 (C-C motif chemokine ligand 2)
- H4c18 (H4 clustered histone 18)
- H2ac24 (H2A clustered histone 24)
- H2ac23 (H2A clustered histone 23)
- Grcc10 (gene rich cluster, C10 gene)
- Clec2d (C-type lectin domain family 2, member d)
- Mrps18b (mitochondrial ribosomal protein S18B)
- H4c4 (H4 clustered histone 4)
